Organism: Homo sapiens
Source: GTRD 20.06 (part 9 of 13)
Method: at least one ChIP-seq meta-cluster of the factor in the promoter, -1000 to +100 bp from the transcription start site

Bound genes, continued:
KLKB1 KLKP1 KLLN KLRC1 KLRC2 KLRD1 KLRG1 KLRG2 KLRK1 KLRK1-AS1 KMO KMT2A KMT2B KMT2C KMT2D KMT2E KMT5A KMT5AP2 KMT5B KMT5C KNCN KNDC1 KNL1 KNOP1 KNSTRN
KNTC1 KPLCE KPNA1 KPNA2 KPNA2P1 KPNA3 KPNA4 KPNA4P1 KPNA5 KPNA6 KPNA7 KPNB1 KPNB1-DT KPTN KRABD1 KRABD2 KRABD3 KRABD4 KRABD5 KRAS KRCC1 KREMEN1 KREMEN2 KRI1 KRIT1
KRR1 KRT1 KRT10 KRT10-AS1 KRT13 KRT14 KRT15 KRT16 KRT17 KRT17P3 KRT18 KRT18P1 KRT18P12 KRT18P14 KRT18P15 KRT18P17 KRT18P18 KRT18P25 KRT18P28 KRT18P3 KRT18P31 KRT18P32 KRT18P34 KRT18P35 KRT18P4
KRT18P46 KRT18P51 KRT18P54 KRT18P55 KRT18P56 KRT18P57 KRT18P59 KRT18P6 KRT18P61 KRT18P62 KRT18P66 KRT18P68 KRT19 KRT19P2 KRT2 KRT223P KRT23 KRT27 KRT28 KRT3 KRT33A KRT33B KRT36 KRT4 KRT40
KRT41P KRT42P KRT5 KRT7 KRT7-AS KRT73 KRT73-AS1 KRT74 KRT75 KRT76 KRT78 KRT79 KRT8 KRT80 KRT82 KRT83 KRT85 KRT86 KRT87P KRT8P10 KRT8P12 KRT8P15 KRT8P31 KRT8P32 KRT8P33
KRT8P35 KRT8P36 KRT8P41 KRT8P43 KRT8P46 KRT8P50 KRT8P52 KRT8P8 KRT8P9 KRT9 KRTAP1-5 KRTAP10-1 KRTAP10-10 KRTAP10-11 KRTAP10-12 KRTAP10-2 KRTAP10-3 KRTAP10-4 KRTAP10-5 KRTAP10-6 KRTAP10-8 KRTAP12-1 KRTAP12-2 KRTAP12-3 KRTAP13-1
KRTAP13-3 KRTAP17-1 KRTAP19-4 KRTAP19-5 KRTAP19-7 KRTAP2-2 KRTAP2-3 KRTAP2-4 KRTAP2-5P KRTAP20-1 KRTAP20-2 KRTAP3-2 KRTAP3-4P KRTAP4-16 KRTAP4-6 KRTAP4-8 KRTAP5-14P KRTAP5-5 KRTAP5-7 KRTAP5-9 KRTAP5-AS1 KRTAP6-3 KRTAP7-1 KRTAP9-1 KRTAP9-10P
KRTAP9-3 KRTAP9-8 KRTAP9-9 KRTCAP2 KRTCAP3 KRTDAP KSR1 KSR2 KTI12 KTN1 KTN1-AS1 KXD1 KY KYAT1 KYAT3 KYNU L1CAM L1CAM-AS1 L1TD1 L2HGDH L34079.2 L34079.3 L3HYPDH L3MBTL1 L3MBTL2
L3MBTL3 L3MBTL4 LACC1 LACTB LACTB2 LACTB2-AS1 LACTBL1 LAD1 LAG3 LAGE3 LAIR1 LAIR2 LALBA LAMA1 LAMA2 LAMA3 LAMA4 LAMA5 LAMA5-AS1 LAMB1 LAMB2 LAMB3 LAMB4 LAMC1 LAMC2
LAMC3 LAMP1 LAMP2 LAMP3 LAMP5-AS1 LAMTOR1 LAMTOR2 LAMTOR3 LAMTOR4 LAMTOR5 LAMTOR5-AS1 LANCL1 LANCL2 LANCL3 LAP3 LAPTM4A LAPTM4B LAPTM5 LARGE-AS1 LARGE1 LARGE1-AS1 LARGE2 LARP1 LARP1B LARP1BP1
LARP4 LARP4B LARP4B-DT LARP6 LARP7 LARP7P1 LARP7P4 LARS1 LARS2 LAS1L LASP1 LAT LAT2 LATS1 LATS2 LAX1 LAYN LBH LBHD1 LBHD2 LBR LBX1 LBX1-AS1 LBX2 LBX2-AS1
LCA5 LCA5L LCAT LCDR LCE1B LCE1C LCE1D LCE1E LCE2A LCE2D LCE3A LCE3D LCE3E LCE4A LCE6A LCEP1 LCEP2 LCEP4 LCIIAR LCK LCLAT1 LCMT1 LCMT1-AS1 LCMT1-AS2 LCMT2
LCN10 LCN12 LCN15 LCN2 LCN6 LCN8 LCN9 LCNL1 LCOR LCORL LCP1 LCP2 LCT LCT-AS1 LCTL LDAF1 LDAH LDB1 LDB2 LDB3 LDC1P LDHA LDHAL6A LDHB LDHC
LDHD LDLR LDLRAD3 LDLRAD4 LDLRAD4-AS1 LDLRAP1 LDOC1 LEAP2 LECT2 LEF1 LEF1-AS1 LEFTY1 LEFTY2 LEKR1 LELP1 LEMD1 LEMD2 LEMD3 LENEP LENG1 LENG8 LENG8-AS1 LENG9 LEO1 LEP
LEPR LEPROT LEPROTL1 LERFS LETM1 LETM1P1 LETM2 LETMD1 LETR1 LFNG LGALS1 LGALS12 LGALS13 LGALS2 LGALS3 LGALS3BP LGALS4 LGALS7B LGALS8 LGALS8-AS1 LGALS9 LGALSL LGI1 LGI2 LGI3
LGI4 LGMN LGR4 LGR4-AS1 LGR5 LGR6 LGSN LHB LHCGR LHFPL1 LHFPL2 LHFPL3 LHFPL3-AS1 LHFPL4 LHFPL5 LHFPL6 LHPP LHX1 LHX1-DT LHX2 LHX2-AS1 LHX3 LHX4 LHX5 LHX6
LHX8 LHX9 LIAS LIAT1 LIF LIF-AS2 LIFR LIFR-AS1 LIG1 LIG3 LIG4 LILRA1 LILRA2 LILRA4 LILRA5 LILRB1 LILRB2 LILRB4 LILRB5 LILRP2 LIM2 LIMA1 LIMCH1 LIMD1 LIMD2
LIME1 LIMK1 LIMK2 LIMS1 LIMS1-AS1 LIMS2 LIN28A LIN28B LIN28B-AS1 LIN37 LIN52 LIN54 LIN7A LIN7B LIN7C LIN9 LINC-PINT LINC-ROR LINC00028 LINC00051 LINC00052 LINC00102 LINC00112 LINC00114 LINC00158
LINC00160 LINC00161 LINC00163 LINC00173 LINC00174 LINC00184 LINC00200 LINC00221 LINC00222 LINC00229 LINC00237 LINC00239 LINC00240 LINC00242 LINC00244 LINC00254 LINC00261 LINC00293 LINC00294 LINC00301 LINC00303 LINC00304 LINC00305 LINC00309 LINC00310
LINC00311 LINC00316 LINC00323 LINC00324 LINC00327 LINC00330 LINC00334 LINC00336 LINC00339 LINC00343 LINC00347 LINC00351 LINC00354 LINC00355 LINC00358 LINC00365 LINC00373 LINC00391 LINC00393 LINC00410 LINC00424 LINC00426 LINC00442 LINC00452 LINC00454
LINC00457 LINC00460 LINC00462 LINC00463 LINC00466 LINC00467 LINC00471 LINC00472 LINC00473 LINC00474 LINC00479 LINC00484 LINC00485 LINC00486 LINC00487 LINC00488 LINC00489 LINC00491 LINC00494 LINC00499 LINC00500 LINC00504 LINC00506 LINC00513 LINC00515
LINC00517 LINC00520 LINC00523 LINC00528 LINC00536 LINC00538 LINC00539 LINC00540 LINC00543 LINC00552 LINC00554 LINC00560 LINC00561 LINC00562 LINC00567 LINC00570 LINC00571 LINC00574 LINC00578 LINC00581 LINC00587 LINC00589 LINC00592 LINC00601 LINC00602
LINC00605 LINC00606 LINC00607 LINC00609 LINC00612 LINC00616 LINC00619 LINC00620 LINC00624 LINC00626 LINC00628 LINC00629 LINC00632 LINC00635 LINC00636 LINC00639 LINC00641 LINC00642 LINC00645 LINC00648 LINC00652 LINC00654 LINC00656 LINC00658 LINC00659
LINC00661 LINC00662 LINC00664 LINC00665 LINC00667 LINC00668 LINC00670 LINC00671 LINC00678 LINC00680 LINC00682 LINC00685 LINC00687 LINC00689 LINC00698 LINC00703 LINC00705 LINC00706 LINC00707 LINC00708 LINC00710 LINC00836 LINC00839 LINC00841 LINC00846
LINC00847 LINC00850 LINC00852 LINC00853 LINC00856 LINC00857 LINC00861 LINC00862 LINC00863 LINC00867 LINC00868 LINC00869 LINC00870 LINC00871 LINC00877 LINC00879 LINC00880 LINC00881 LINC00885 LINC00886 LINC00896 LINC00898 LINC00901 LINC00904 LINC00907
LINC00908 LINC00910 LINC00917 LINC00921 LINC00926 LINC00928 LINC00929 LINC00933 LINC00934 LINC00937 LINC00939 LINC00940 LINC00941 LINC00942 LINC00943 LINC00954 LINC00957 LINC00958 LINC00960 LINC00964 LINC00968 LINC00970 LINC00973 LINC00974 LINC00989
LINC00993 LINC00996 LINC01003 LINC01010 LINC01011 LINC01012 LINC01013 LINC01016 LINC01018 LINC01020 LINC01029 LINC01036 LINC01038 LINC01040 LINC01043 LINC01053 LINC01056 LINC01066 LINC01082 LINC01087 LINC01089 LINC01090 LINC01091 LINC01093 LINC01095
LINC01097 LINC01098 LINC01100 LINC01101 LINC01102 LINC01104 LINC01107 LINC01108 LINC01109 LINC01111 LINC01115 LINC01116 LINC01117 LINC01121 LINC01124 LINC01126 LINC01128 LINC01132 LINC01133 LINC01134 LINC01140 LINC01142 LINC01143 LINC01144 LINC01145
LINC01148 LINC01149 LINC01152 LINC01159 LINC01162 LINC01163 LINC01164 LINC01168 LINC01169 LINC01177 LINC01179 LINC01191 LINC01192 LINC01194 LINC01198 LINC01201 LINC01203 LINC01204 LINC01206 LINC01209 LINC01210 LINC01215 LINC01216 LINC01224 LINC01227
LINC01229 LINC01231 LINC01234 LINC01235 LINC01239 LINC01243 LINC01249 LINC01250 LINC01251 LINC01252 LINC01254 LINC01255 LINC01258 LINC01259 LINC01260 LINC01264 LINC01266 LINC01270 LINC01271 LINC01273 LINC01275 LINC01276 LINC01278 LINC01283 LINC01284
LINC01285 LINC01287 LINC01289 LINC01290 LINC01291 LINC01293 LINC01298 LINC01300 LINC01303 LINC01305 LINC01310 LINC01315 LINC01322 LINC01332 LINC01333 LINC01336 LINC01337 LINC01339 LINC01342 LINC01345 LINC01347 LINC01348 LINC01350 LINC01353 LINC01354
LINC01356 LINC01359 LINC01361 LINC01366 LINC01376 LINC01381 LINC01386 LINC01391 LINC01392 LINC01395 LINC01396 LINC01397 LINC01398 LINC01399 LINC01409 LINC01410 LINC01411 LINC01414 LINC01426 LINC01427 LINC01429 LINC01431 LINC01433 LINC01435 LINC01436
LINC01443 LINC01444 LINC01445 LINC01446 LINC01447 LINC01448 LINC01451 LINC01455 LINC01460 LINC01465 LINC01467 LINC01470 LINC01471 LINC01474 LINC01480 LINC01482 LINC01483 LINC01484 LINC01485 LINC01487 LINC01490 LINC01494 LINC01495 LINC01497 LINC01499
LINC01500 LINC01501 LINC01502 LINC01503 LINC01504 LINC01506 LINC01508 LINC01511 LINC01513 LINC01514 LINC01516 LINC01518 LINC01523 LINC01524 LINC01526 LINC01531 LINC01535 LINC01537 LINC01541 LINC01547 LINC01549 LINC01550 LINC01551 LINC01554 LINC01555
LINC01558 LINC01559 LINC01562 LINC01563 LINC01564 LINC01565 LINC01567 LINC01569 LINC01572 LINC01574 LINC01584 LINC01585 LINC01586 LINC01587 LINC01589 LINC01592 LINC01600 LINC01602 LINC01605 LINC01606 LINC01607 LINC01609 LINC01611 LINC01612 LINC01613
LINC01616 LINC01619 LINC01623 LINC01625 LINC01627 LINC01629 LINC01630 LINC01634 LINC01635 LINC01637 LINC01638 LINC01639 LINC01640 LINC01644 LINC01648 LINC01653 LINC01654 LINC01656 LINC01664 LINC01665 LINC01671 LINC01676 LINC01679 LINC01680 LINC01686
LINC01689 LINC01690 LINC01694 LINC01695 LINC01697 LINC01699 LINC01700 LINC01703 LINC01704 LINC01707 LINC01708 LINC01709 LINC01711 LINC01716 LINC01718 LINC01721 LINC01730 LINC01732 LINC01734 LINC01738 LINC01739 LINC01742 LINC01750 LINC01756 LINC01762
LINC01767 LINC01770 LINC01772 LINC01774 LINC01775 LINC01776 LINC01777 LINC01778 LINC01779 LINC01780 LINC01781 LINC01787 LINC01788 LINC01800 LINC01802 LINC01805 LINC01806 LINC01812 LINC01815 LINC01816 LINC01817 LINC01818 LINC01819 LINC01820 LINC01821
LINC01822 LINC01823 LINC01824 LINC01825 LINC01826 LINC01827 LINC01833 LINC01837 LINC01840 LINC01843 LINC01844 LINC01847 LINC01849 LINC01852 LINC01854 LINC01856 LINC01864 LINC01871 LINC01872 LINC01876 LINC01878 LINC01884 LINC01885 LINC01886 LINC01888
LINC01890 LINC01891 LINC01893 LINC01895 LINC01898 LINC01902 LINC01903 LINC01905 LINC01910 LINC01913 LINC01914 LINC01915 LINC01920 LINC01923 LINC01925 LINC01929 LINC01932 LINC01933 LINC01940 LINC01944 LINC01950 LINC01953 LINC01956 LINC01960 LINC01962
LINC01963 LINC01968 LINC01969 LINC01970 LINC01972 LINC01973 LINC01978 LINC01979 LINC01985 LINC01988 LINC01990 LINC01992 LINC01993 LINC01998 LINC02002 LINC02003 LINC02008 LINC02009 LINC02010 LINC02011 LINC02014 LINC02015 LINC02016 LINC02018 LINC02022
LINC02023 LINC02024 LINC02026 LINC02028 LINC02029 LINC02032 LINC02035 LINC02043 LINC02044 LINC02048 LINC02052 LINC02055 LINC02056 LINC02057 LINC02064 LINC02068 LINC02069 LINC02070 LINC02071 LINC02072 LINC02074 LINC02078 LINC02090 LINC02093 LINC02096
LINC02097 LINC02098 LINC02099 LINC02102 LINC02103 LINC02104 LINC02105 LINC02106 LINC02112 LINC02118 LINC02120 LINC02122 LINC02125 LINC02126 LINC02130 LINC02133 LINC02135 LINC02139 LINC02142 LINC02145 LINC02159 LINC02166 LINC02167 LINC02168 LINC02172
LINC02174 LINC02175 LINC02179 LINC02181 LINC02193 LINC02199 LINC02202 LINC02209 LINC02210 LINC02210-CRHR1 LINC02212 LINC02213 LINC02217 LINC02218 LINC02219 LINC02223 LINC02226 LINC02227 LINC02230 LINC02232 LINC02235 LINC02236 LINC02239 LINC02240 LINC02241
LINC02243 LINC02245 LINC02247 LINC02248 LINC02249 LINC02251 LINC02253 LINC02259 LINC02265 LINC02268 LINC02270 LINC02273 LINC02274 LINC02275 LINC02279 LINC02280 LINC02282 LINC02284 LINC02285 LINC02288 LINC02289 LINC02292 LINC02293 LINC02303 LINC02312
LINC02314 LINC02318 LINC02321 LINC02323 LINC02324 LINC02325 LINC02328 LINC02331 LINC02338 LINC02339 LINC02343 LINC02345 LINC02352 LINC02356 LINC02357 LINC02361 LINC02363 LINC02366 LINC02371 LINC02372 LINC02377 LINC02381 LINC02386 LINC02391 LINC02392
LINC02395 LINC02396 LINC02404 LINC02406 LINC02408 LINC02410 LINC02412 LINC02418 LINC02420 LINC02423 LINC02432 LINC02434 LINC02440 LINC02443 LINC02453 LINC02454 LINC02458 LINC02465 LINC02470 LINC02471 LINC02473 LINC02475 LINC02476 LINC02481 LINC02482
LINC02483 LINC02492 LINC02498 LINC02504 LINC02506 LINC02511 LINC02516 LINC02517 LINC02518 LINC02519 LINC02521 LINC02522 LINC02524 LINC02525 LINC02532 LINC02539 LINC02540 LINC02541 LINC02542 LINC02547 LINC02550 LINC02552 LINC02561 LINC02569 LINC02572
LINC02576 LINC02577 LINC02579 LINC02583 LINC02587 LINC02590 LINC02593 LINC02594 LINC02603 LINC02608 LINC02609 LINC02610 LINC02611 LINC02613 LINC02614 LINC02615 LINC02617 LINC02620 LINC02622 LINC02624 LINC02633 LINC02641 LINC02642 LINC02643 LINC02644
LINC02659 LINC02662 LINC02665 LINC02674 LINC02682 LINC02683 LINC02684 LINC02685 LINC02688 LINC02691 LINC02693 LINC02709 LINC02711 LINC02714 LINC02715 LINC02716 LINC02719 LINC02722 LINC02723 LINC02724 LINC02725 LINC02727 LINC02728 LINC02730 LINC02731
LINC02733 LINC02739 LINC02741 LINC02742 LINC02743 LINC02744 LINC02746 LINC02747 LINC02749 LINC02753 LINC02756 LINC02757 LINC02761 LINC02762 LINC02763 LINC02764 LINC02766 LINC02772 LINC02774 LINC02777 LINC02784 LINC02798 LINC02800 LINC02809 LINC02815
LINC02817 LINC02818 LINC02824 LINC02831 LINC02833 LINC02839 LINC02840 LINC02843 LINC02844 LINC02845 LINC02846 LINC02848 LINC02851 LINC02855 LINC02860 LINC02863 LINC02864 LINC02868 LINC02869 LINC02870 LINC02872 LINC02875 LINC02877 LINC02882 LINC02884
LINC02889 LINC02891 LINC02893 LINC02897 LINC02898 LINC02899 LINC02901 LINC02902 LINC02907 LINC02908 LINC02909 LINC02912 LINC02915 LINC02920 LINC02925 LINC02931 LINC02944 LINC02947 LINC02950 LINC02951 LINC02953 LINC02955 LINC02957 LINC02958 LINC02961
LINC02963 LINC02965 LINC02971 LINC02980 LINC02981 LINC02982 LINC02983 LINC02984 LINC02985 LINC02987 LINC02990 LINC02991 LINC02995 LINC02997 LINC03002 LINC03008 LINC03009 LINC03011 LINC03013 LINC03014 LINC03015 LINC03016 LINC03017 LINC03018 LINC03021
LINC03022 LINC03033 LINC03034 LINC03036 LINC03040 LINC03041 LINC03043 LINC03048 LINC03050 LINC03051 LINC03052 LINC03053 LINC03057 LINC03062 LINC03063 LINC03064 LINC03065 LINC03066 LINC03070 LINC03082 LINC03093 LINC03098 LINC03100 LINC03102 LINC03103
LINC03106 LINC03107 LINC03110 LINC03122 LINC03125 LINC03126 LINC03129 LINC03133 LINC03135 LINC03140 LINC03143 LINC03146 LINC03189 LINC03199 LINC03224 LINC03227 LINC03234 LINC03235 LINGO1 LINGO1-AS1 LINGO1-AS2 LINGO1-AS3 LINGO2 LINGO3 LINGO4
LINS1 LIPA LIPC LIPC-AS1 LIPE LIPG LIPH LIPI LIPM LIPT1 LIPT2 LIPT2-AS1 LITAF LITAFD LITATS1 LIX1 LIX1L LIX1L-AS1 LKAAEAR1 LL0XNC01-250H12.3 LLGL1 LLGL2 LLPH LLPH-DT LMAN1
LMAN1L LMAN2 LMAN2L LMBR1 LMBR1L LMBRD1 LMBRD2 LMCD1 LMF1 LMF1-AS1 LMF2 LMLN LMNA LMNB1 LMNB1-DT LMNB2 LMNTD1 LMNTD2 LMNTD2-AS1 LMO1 LMO2 LMO3 LMO4 LMO7 LMO7-AS1
LMOD1 LMOD2 LMOD3 LMTK1 LMTK2 LMTK3 LMX1A LMX1B LMX1B-DT LNC-LBCS LNC-RHL1 LNCARSR LNCATV LNCMB1 LNCMB2 LNCOC1 LNCTAM34A LNP1 LNPEP LNPK LNX1 LNX1-AS1 LNX1-AS2 LNX2 LOC100128052
LOC100128059 LOC100128079 LOC100128093 LOC100128293 LOC100128362 LOC100128548 LOC100128655 LOC100128770 LOC100128833 LOC100128906 LOC100128939 LOC100129144 LOC100129215 LOC100129344 LOC100129422 LOC100129434 LOC100129573 LOC100129589 LOC100129616 LOC100129847 LOC100129949 LOC100130018 LOC100130121 LOC100130137 LOC100130268
LOC100130357 LOC100130587 LOC100130602 LOC100130612 LOC100130748 LOC100130801 LOC100130861 LOC100131041 LOC100131465 LOC100131496 LOC100131785 LOC100132172 LOC100132834 LOC100132857 LOC100133102 LOC100133225 LOC100133316 LOC100286997 LOC100287148 LOC100287290 LOC100287792 LOC100287808 LOC100288001 LOC100288123 LOC100288172
LOC100288241 LOC100288416 LOC100288510 LOC100288590 LOC100288637 LOC100288853 LOC100289091 LOC100289230 LOC100289416 LOC100289479 LOC100289568 LOC100310782 LOC100418723 LOC100418888 LOC100418961 LOC100419046 LOC100419092 LOC100419293 LOC100419318 LOC100419366 LOC100419503 LOC100419572 LOC100419615 LOC100419654 LOC100419668
LOC100419693 LOC100419700 LOC100419716 LOC100419741 LOC100419755 LOC100419775 LOC100419786 LOC100419812 LOC100419928 LOC100419960 LOC100419977 LOC100420019 LOC100420020 LOC100420053 LOC100420066 LOC100420114 LOC100420119 LOC100420127 LOC100420205 LOC100420211 LOC100420228 LOC100420247 LOC100420336 LOC100420347 LOC100420385
LOC100420423 LOC100420569 LOC100420790 LOC100420845 LOC100420879 LOC100420899 LOC100420930 LOC100420966 LOC100421093 LOC100421116 LOC100421142 LOC100421173 LOC100421257 LOC100421259 LOC100421622 LOC100421658 LOC100421667 LOC100421692 LOC100421751 LOC100421775 LOC100421868 LOC100421870 LOC100421901 LOC100421985 LOC100422106
LOC100422225 LOC100422267 LOC100422300 LOC100422334 LOC100422382 LOC100422398 LOC100422399 LOC100422497 LOC100422519 LOC100422528 LOC100422549 LOC100422622 LOC100422637 LOC100505774 LOC100505942 LOC100505985 LOC100506235 LOC100506271 LOC100506405 LOC100506444 LOC100506474 LOC100506937 LOC100507053 LOC100507250 LOC100507336
LOC100507562 LOC100533628 LOC100533631 LOC100533667 LOC100533677 LOC100533679 LOC100533728 LOC100533852 LOC100533997 LOC100631243 LOC100652758 LOC100652967 LOC100859919 LOC100887072 LOC100967223 LOC100996384 LOC100996437 LOC100996660 LOC101060000 LOC101060021 LOC101060067 LOC101060119 LOC101926907 LOC101926964 LOC101927018
LOC101927040 LOC101927131 LOC101927141 LOC101927143 LOC101927253 LOC101927259 LOC101927269 LOC101927344 LOC101927377 LOC101927410 LOC101927413 LOC101927468 LOC101927495 LOC101927557 LOC101927572 LOC101927575 LOC101927588 LOC101927608 LOC101927609 LOC101927661 LOC101927687 LOC101927702 LOC101927708 LOC101927793 LOC101927822
LOC101927839 LOC101927896 LOC101927914 LOC101927993 LOC101928053 LOC101928087 LOC101928093 LOC101928188 LOC101928230 LOC101928266 LOC101928295 LOC101928335 LOC101928389 LOC101928401 LOC101928450 LOC101928499 LOC101928525 LOC101928532 LOC101928565 LOC101928596 LOC101928618 LOC101928622 LOC101928733 LOC101928782 LOC101928796
LOC101928844 LOC101928850 LOC101928893 LOC101928894 LOC101928924 LOC101928940 LOC101928952 LOC101928965 LOC101928994 LOC101929073 LOC101929104 LOC101929130 LOC101929227 LOC101929269 LOC101929270 LOC101929305 LOC101929372 LOC101929408 LOC101929457 LOC101929470 LOC101929488 LOC101929494 LOC101929536 LOC101929538 LOC101929566
LOC101929609 LOC101929657 LOC101929698 LOC101929718 LOC101930041 LOC101930100 LOC101930276 LOC102467226 LOC102546299 LOC102606466 LOC102723305 LOC102723323 LOC102723324 LOC102723413 LOC102723536 LOC102723544 LOC102723566 LOC102723690 LOC102723701 LOC102723786 LOC102723834 LOC102723878 LOC102723944 LOC102723971 LOC102724019
LOC102724023 LOC102724087 LOC102724135 LOC102724159 LOC102724178 LOC102724434 LOC102724446 LOC102724511 LOC102724551 LOC102724560 LOC102724594 LOC102724624 LOC102724684 LOC102724768 LOC102724849 LOC102724877 LOC102724929 LOC104613533 LOC105274304 LOC105369147 LOC105369167 LOC105369187 LOC105369306 LOC105369308 LOC105369329
LOC105369515 LOC105369558 LOC105369595 LOC105369728 LOC105369736 LOC105369885 LOC105369908 LOC105369911 LOC105370024 LOC105370047 LOC105370061 LOC105370103 LOC105370185 LOC105370455 LOC105370460 LOC105370489 LOC105370532 LOC105370600 LOC105370645 LOC105370670 LOC105370769 LOC105370777 LOC105370791 LOC105370792 LOC105370802
LOC105370829 LOC105370887 LOC105370906 LOC105370921 LOC105370947 LOC105370969 LOC105371006 LOC105371022 LOC105371062 LOC105371079 LOC105371083 LOC105371129 LOC105371200 LOC105371240 LOC105371279 LOC105371296 LOC105371401 LOC105371430 LOC105371508 LOC105371574 LOC105371597 LOC105371712 LOC105371734 LOC105371735 LOC105371762
LOC105371773 LOC105371789 LOC105371824 LOC105371899 LOC105371956 LOC105371993 LOC105372040 LOC105372041 LOC105372068 LOC105372107 LOC105372126 LOC105372143 LOC105372146 LOC105372165 LOC105372173 LOC105372209 LOC105372244 LOC105372253 LOC105372266 LOC105372295 LOC105372321 LOC105372348 LOC105372424 LOC105372430 LOC105372435
LOC105372441 LOC105372480 LOC105372558 LOC105372705 LOC105372710 LOC105372725 LOC105372738 LOC105372747 LOC105372753 LOC105372969 LOC105372971 LOC105372988 LOC105372990 LOC105373100 LOC105373223 LOC105373343 LOC105373346 LOC105373352 LOC105373390 LOC105373411 LOC105373418 LOC105373440 LOC105373496 LOC105373888 LOC105373953
LOC105373974 LOC105374042 LOC105374088 LOC105374171 LOC105374308 LOC105374328 LOC105374409 LOC105374428 LOC105374524 LOC105374593 LOC105374629 LOC105374642 LOC105374647 LOC105374655 LOC105374768 LOC105374780 LOC105374796 LOC105374901 LOC105374971 LOC105374989 LOC105375050 LOC105375070 LOC105375115 LOC105375148 LOC105375233
LOC105375268 LOC105375297 LOC105375303 LOC105375341 LOC105375358 LOC105375366 LOC105375523 LOC105375556 LOC105375614 LOC105375638 LOC105375743 LOC105375781 LOC105375826 LOC105375844 LOC105375851 LOC105375875 LOC105375888 LOC105375903 LOC105375924 LOC105375971 LOC105375976 LOC105375992 LOC105376034 LOC105376060 LOC105376314
LOC105376350 LOC105376429 LOC105376588 LOC105376654 LOC105376805 LOC105376892 LOC105376944 LOC105377043 LOC105377134 LOC105377155 LOC105377261 LOC105377329 LOC105377480 LOC105377489 LOC105377543 LOC105377603 LOC105377730 LOC105377797 LOC105377858 LOC105378066 LOC105378073 LOC105378482 LOC105378798 LOC105378933 LOC105379030
LOC105379109 LOC105379178 LOC105379292 LOC105379311 LOC105379327 LOC105379342 LOC105379388 LOC107984010 LOC107984195 LOC107984377 LOC107984399 LOC107984574 LOC107984643 LOC107984851 LOC107984918 LOC107984948 LOC107984970 LOC107985020 LOC107985028 LOC107985101 LOC107985213 LOC107985380 LOC107985432 LOC107985453 LOC107985532
LOC107985535 LOC107985579 LOC107985640 LOC107985688 LOC107985792 LOC107986178 LOC107986208 LOC107986237 LOC107986277 LOC107986400 LOC107986453 LOC107986768 LOC107986822 LOC107986837 LOC107986951 LOC107987282 LOC110467521 LOC110467522 LOC110467523 LOC112267969 LOC112267977 LOC112268032 LOC112268136 LOC112268173 LOC112268198
LOC112268270 LOC112268411 LOC112268431 LOC112268475 LOC115308161 LOC117779438 LOC119746555 LOC121627959 LOC122455340 LOC122526780 LOC124900186 LOC124900192 LOC124900193 LOC124900203 LOC124900204 LOC124900211 LOC124900212 LOC124900217 LOC124900238 LOC124900239 LOC124900242 LOC124900243 LOC124900256 LOC124900266 LOC124900267
LOC124900268 LOC124900270 LOC124900275 LOC124900277 LOC124900283 LOC124900284 LOC124900285 LOC124900291 LOC124900296 LOC124900297 LOC124900299 LOC124900305 LOC124900306 LOC124900307 LOC124900311 LOC124900312 LOC124900316 LOC124900319 LOC124900320 LOC124900324 LOC124900328 LOC124900329 LOC124900339 LOC124900352 LOC124900364
LOC124900366 LOC124900372 LOC124900375 LOC124900379 LOC124900382 LOC124900383 LOC124900393 LOC124900399 LOC124900402 LOC124900406 LOC124900407 LOC124900410 LOC124900414 LOC124900421 LOC124900430 LOC124900433 LOC124900436 LOC124900439 LOC124900440 LOC124900442 LOC124900443 LOC124900452 LOC124900453 LOC124900455 LOC124900457
LOC124900463 LOC124900464 LOC124900469 LOC124900471 LOC124900473 LOC124900476 LOC124900481 LOC124900496 LOC124900501 LOC124900517 LOC124900521 LOC124900527 LOC124900530 LOC124900531 LOC124900535 LOC124900537 LOC124900540 LOC124900552 LOC124900554 LOC124900558 LOC124900559 LOC124900560 LOC124900562 LOC124900589 LOC124900632
LOC124900637 LOC124900792 LOC124900824 LOC124900886 LOC124901020 LOC124901122 LOC124901165 LOC124901194 LOC124901355 LOC124901405 LOC124901409 LOC124901449 LOC124901509 LOC124901524 LOC124901582 LOC124901619 LOC124901859 LOC124901990 LOC124901995 LOC124902013 LOC124902062 LOC124902076 LOC124902105 LOC124902108 LOC124902280
LOC124902324 LOC124902439 LOC124902453 LOC124902477 LOC124902479 LOC124902542 LOC124902623 LOC124902629 LOC124902723 LOC124902727 LOC124902752 LOC124902769 LOC124902819 LOC124902824 LOC124902826 LOC124902827 LOC124902828 LOC124902847 LOC124902860 LOC124902888 LOC124902923 LOC124902940 LOC124903026 LOC124903031 LOC124903037
LOC124903094 LOC124903098 LOC124903100 LOC124903101 LOC124903372 LOC124903398 LOC124903413 LOC124903417 LOC124903420 LOC124903436 LOC124903523 LOC124903574 LOC124903587 LOC124903592 LOC124903615 LOC124903619 LOC124903629 LOC124903667 LOC124903670 LOC124903750 LOC124903809 LOC124903852 LOC124903916 LOC124903931 LOC124903956
LOC124904039 LOC124904048 LOC124904072 LOC124904137 LOC124904151 LOC124904152 LOC124904154 LOC124904242 LOC124904363 LOC124904403 LOC124904411 LOC124904478 LOC124904522 LOC124904535 LOC124904542 LOC124904544 LOC124904546 LOC124904553 LOC124904585 LOC124904613 LOC124904631 LOC124904634 LOC124904642 LOC124904669 LOC124904671
LOC124904686 LOC124904687 LOC124904695 LOC124904701 LOC124904721 LOC124904756 LOC124904767 LOC124904769 LOC124904778 LOC124904795 LOC124904880 LOC124904882 LOC124904890 LOC124904917 LOC124904963 LOC124904965 LOC124904983 LOC124905013 LOC124905040 LOC124905069 LOC124905092 LOC124905119 LOC124905134 LOC124905170 LOC124905176
LOC124905258 LOC124905271 LOC124905293 LOC124905349 LOC124905951 LOC124906002 LOC124906013 LOC124906141 LOC124906142 LOC124906144 LOC124906145 LOC124906209 LOC124906280 LOC124906340 LOC124906343 LOC124906346 LOC124906377 LOC124906379 LOC124906380 LOC124906382 LOC124906712 LOC124906892 LOC124907725 LOC124907760 LOC124907878
LOC124907880 LOC124907890 LOC124907913 LOC124908064 LOC124909376 LOC124909383 LOC124909425 LOC124909496 LOC127814295 LOC153910 LOC154449 LOC158434 LOC196469 LOC283038 LOC283299 LOC283683 LOC284788 LOC284798 LOC285804 LOC286177 LOC317727 LOC338694 LOC339298 LOC339666 LOC339685
LOC375196 LOC388282 LOC389199 LOC389602 LOC390282 LOC390332 LOC391092 LOC391674 LOC391711 LOC391741 LOC392180 LOC392787 LOC400026 LOC400622 LOC400627 LOC400748 LOC401442 LOC403312 LOC440180 LOC442427 LOC442497 LOC613206 LOC642361 LOC643014 LOC643307
LOC643381 LOC644335 LOC645266 LOC645482 LOC645967 LOC646012 LOC646112 LOC646548 LOC646665 LOC646804 LOC647132 LOC729254 LOC729532 LOC729732 LOC730098 LOC730338 LOC730668 LOC780529 LOC93429 LOC93463 LOH12CR2 LOHAN2 LOLI1 LONP1 LONP2
LONRF1 LONRF2 LONRF2P1 LONRF3 LORICRIN LOX LOXHD1 LOXL1 LOXL1-AS1 LOXL2 LOXL2-AS1 LOXL3 LOXL4 LPA LPAR1 LPAR2 LPAR3 LPAR5 LPAR6 LPCAT1 LPCAT2 LPCAT3 LPCAT4 LPGAT1 LPGAT1-AS1
LPIN1 LPIN2 LPIN3 LPL LPO LPP LPP-AS2 LPXN LRAT LRATD1 LRATD2 LRBA LRCH1 LRCH3 LRCH4 LRCOL1 LRFN2 LRFN3 LRFN4 LRFN5 LRG1 LRGUK LRIF1 LRIG1 LRIG2
LRIG2-DT LRIG3 LRIG3-DT LRIT1 LRMDA LRP1 LRP1-AS LRP10 LRP11 LRP11-AS1 LRP12 LRP1B LRP2 LRP2BP LRP3 LRP4 LRP4-AS1 LRP5 LRP5L LRP6 LRP8 LRPAP1 LRPPRC LRR1 LRRC1
LRRC1-DT LRRC10 LRRC10B LRRC14 LRRC14B LRRC15 LRRC17 LRRC18 LRRC2 LRRC2-AS1 LRRC20 LRRC23 LRRC24 LRRC25 LRRC26 LRRC27 LRRC28 LRRC3 LRRC3-DT LRRC30 LRRC31 LRRC32 LRRC32-AS1 LRRC34 LRRC34P2
LRRC36 LRRC37A11P LRRC37A15P LRRC37A16P LRRC37A17P LRRC37A3 LRRC37A5P LRRC37A6P LRRC37A7P LRRC37B LRRC38 LRRC3B LRRC3C LRRC4 LRRC40 LRRC41 LRRC42 LRRC43 LRRC45 LRRC46 LRRC47 LRRC49 LRRC4B LRRC4C LRRC51
LRRC52 LRRC52-AS1 LRRC53 LRRC55 LRRC56 LRRC57 LRRC58 LRRC59 LRRC61 LRRC63 LRRC66 LRRC7 LRRC7-AS1 LRRC71 LRRC72 LRRC73 LRRC74B LRRC75A LRRC75B LRRC77P LRRC78P LRRC8A LRRC8B LRRC8C LRRC8C-DT
LRRC8D LRRC8E LRRC9 LRRCC1 LRRD1 LRRFIP1 LRRFIP2 LRRIQ1 LRRIQ3 LRRK1 LRRK2 LRRN1 LRRN2 LRRN3 LRRN4 LRRN4CL LRRTM1 LRRTM3 LRRTM4 LRRTM4-AS1 LRSAM1 LRTM1 LRTM2 LRWD1 LSAMP
LSG1 LSINCT5 LSM1 LSM10 LSM11 LSM12 LSM14A LSM14B LSM2 LSM3 LSM4 LSM5 LSM6 LSM7 LSM8 LSMEM2 LSP1 LSP1P4 LSR LSS LST1 LTA LTA4H LTAP1 LTB
LTB4R LTB4R2 LTBP1 LTBP2 LTBP3 LTBP4 LTBR LTC4S LTF LTK LTN1 LTO1 LTO1P1 LTV1 LTV1P1 LUARIS LUC7L LUC7L2 LUC7L3 LUCAT1 LUM LURAP1 LURAP1L LURAP1L-AS1 LUZP1

Factor: MYC (MYC proto-oncogene, bHLH transcription factor)
